Organism: Homo sapiens
Source: Harmonizome dataset HMDB Metabolites of Enzymes
Set type: metabolite
Association: protein-metabolite associations by manual literature curation
Measurement: association by literature curation

Genes (108):
AGK, AKAP13, ARAF, ARHGAP29, ARHGAP45, ARHGEF2, ARHGEF28, AWAT1, AWAT2, BRAF, CDC42BPA, CDC42BPB, CDC42BPG, CDIPT, CDS1, CDS2, CEL, CHPT1, CIT, DAGLA, DAGLB, DEF8, DGAT1, DGAT2, DGAT2L6,
DGKA, DGKB, DGKD, DGKE, DGKG, DGKH, DGKI, DGKK, DGKQ, GAL3ST1, GMIP, KSR1, KSR2, LIPC, LIPE, LIPF, LIPG, LPL, MOGAT1, MOGAT2, MOGAT3, MYO9B, PCYT1A, PGS1, PITPNM1,
PLCB1, PLCB2, PLCB3, PLCB4, PLCD1, PLCD3, PLCD4, PLCE1, PLCG1, PLCG2, PLCH1, PLCH2, PLCZ1, PLEKHM1, PLEKHM3, PLPP1, PLPP2, PLPP3, PNLIP, PNLIPRP1, PNLIPRP2, PNLIPRP3, PNPLA2, PNPLA3, PNPLA4,
PRKCA, PRKCB, PRKCD, PRKCE, PRKCG, PRKCH, PRKCI, PRKCQ, PRKCZ, PRKD1, PRKD2, PRKD3, RAF1, RAPGEF2, RASGRP1, RASGRP2, RASGRP4, RASSF1, ROCK1, ROCK2, SGMS1, SGMS2, SLC27A1, STAC3, TNS2,
TRPC3, TRPC6, TRPC7, UNC13A, UNC13B, UNC13C, VAV2, VAV3

Gene list: DG(16:1n7/0:0/18:4n3)
Link: http://www.hmdb.ca/metabolites/HMDB56172
